Organism: Mus musculus
Source: MSigDB 2026.2.Mm, GO biological process

Members (28):
Adam9, Adgrb1, Camk1, Capn2, Ccl8, Cd53, Cxcl12, Cxcl9, Dcstamp, Dnmt1, Ehd1, Ehd2, Flt3l, Gcm1, Gdf15, Il4, Il4ra, Mapk14, Myod1, Nfatc2, Ocstamp, Rapgef3, Ripor2, Scgb3a1, Smarca4,
Tnfsf14, Trem2, Tyrobp

Set: GOBP_POSITIVE_REGULATION_OF_SYNCYTIUM_FORMATION_BY_PLASMA_MEMBRANE_FUSION
positive regulation of syncytium formation by plasma membrane fusion
Exact source: GO:0060143
